Organism: Homo sapiens
Source: Enrichr library HMDB Metabolites
Set type: enzymes and proteins linked to a metabolite
Resource: http://www.hmdb.ca/downloads

Genes (14):
ACOT2, ACOT4, ACOT7, ACOT8, ACSL1, ACSL3, ACSL4, ACSL5, ACSL6, BAAT, FASN, OLAH, PPT1, PPT2

Gene set: Palmitic acid (HMDB00220)
